Gene set: RL HAEMATOPOIETIC AND LYMPHOID TISSUE TenPx40
Species: Homo sapiens
Database: Enrichr library CCLE Proteomics 2020
Set type: proteins with high abundance in a cell line or tissue by mass spectrometry
Resource: https://portals.broadinstitute.org/ccle

Genes (907):
AAGAB, AAMDC, AARSD1, AASDHPPT, ABHD14B, ABI3, ACAP2, ACAT2, ACBD6, ACP1, ACTG1, ACTMAP, ACTR2, ACTR3, ACY3, ACYP1, ADA, ADAMTSL1, ADAT2, ADI1, ADPRS, AFTPH, AHSA1, AIF1, AIMP1,
AIP, AK6, AKAP13, AKAP4, ALG13, ALKBH3, ALOX5AP, ALX1, AMT, ANKHD1, ANKRD13A, ANKRD13D, ANKRD16, ANKRD28, ANP32A, ANP32B, ANP32E, APIP, APOBR, APRT, ARHGAP30, ARHGDIA, ARHGDIB, ARL2BP, ARL3,
ARL6IP4, ARMC6, ARMC7, ARPC3, ARPC5, ARPC5L, ASF1A, ASNS, ATG12, ATG13, ATG2B, ATG3, ATG4C, ATG5, ATIC, ATP5IF1, ATP6V1G1, ATP6V1G2, ATXN3, BABAM1, BACH2, BAG1, BAG6, BCAS4, BCL2,
BCL2L11, BCL6, BECN1, BHMT, BID, BKGD, BLOC1S2, BLOC1S6, BMF, BOLA2, BPGM, BPIFB2, BPNT1, BRD9, BTF3, C15orf40, C1orf159, C1orf50, C1orf52, C21orf91, C2orf76, C9, CACHD1, CALM2, CAMK2B,
CAMK2D, CAPN15, CARHSP1, CBFB, CBL, CCDC102B, CCDC117, CCDC124, CCDC25, CCDC28A, CCDC43, CCDC61, CCDC69, CCDC82, CCDC88C, CCDC91, CCM2, CCNB2, CCS, CCT2, CCT5, CCT7, CCT8, CD19, CD22,
CD27, CD48, CD53, CD72, CD79A, CD79B, CDC34, CDK14, CDKN1B, CDKN2C, CDV3, CELF4, CEP350, CEP43, CETN3, CFAP36, CFAP418, CFL1, CHAC2, CHCHD1, CHCHD4, CHEK2, CHMP4A, CHMP5, CHURC1,
CHURC1-FNTB, CIAO1, CIAO2B, CIAPIN1, CKAP2, CLNS1A, CLTA, CMC4, CMPK1, CNBP, CNOT4, COL9A2, COPE, COPG2, COPRS, COPS3, COPS6, COPS8, COPZ1, CORO7, COX17, COX6C, COXFA4L2, CPNE3, CPSF6,
CPTP, CRACR2A, CREBZF, CRKL, CRLF3, CRTAC1, CSK, CSNK2B, CTSG, CUTA, CZIB, DAPP1, DBI, DBNL, DCAF7, DCAKD, DCK, DCPH1, DCPS, DCTN2, DCTN4, DCTN6, DCTPP1, DCUN1D1, DDHD1,
DDI2, DDIT3, DDT, DDX12P, DENR, DESI1, DFFA, DIS3, DLAT, DLL1, DMBT1, DNAAF2, DNAH3, DNAH5, DNAH9, DNAJA1, DNAJA2, DNAJB1, DNAJB14, DNAJB2, DNAJB6, DNAJC2, DNAJC24, DNAJC9, DNAL1,
DOHH, DPH5, DR1, DSCC1, DTNBP1, DUT, DYNC1I1, DYRK1A, EAF2, EDF1, EEF1AKMT1, EEF1B2, EID2, EIF1, EIF1AX, EIF2B2, EIF2D, EIF3F, EIF3G, EIF3I, EIF3J, EIF4B, EIF4E, EIF4EBP1, EIF4ENIF1,
EIF4H, EIF5B, EIPR1, ELL3, ELOC, ELOF1, ENOPH1, ENSA, EPS15, EPS15L1, ERCC6L, ESPN, ETAA1, ETS1, EVI2A, F5, FABP5, FAF1, FAHD2A, FAHD2B, FAM114A2, FAM117A, FAM133A, FAM133B, FAM32A,
FAM53B, FAM53C, FARSA, FARSB, FBXO30, FBXO5, FCGR2B, FDX2, FGD6, FGFR1OP2, FGL2, FKBP3, FLYWCH2, FNDC1, FOXO1, FOXO3, FRG1, FXN, GABARAPL1, GABARAPL2, GABPB1, GAGE2A, GAGE3, GAMT, GAPDH,
GAPDHS, GATC, GATD3, GDPGP1, GEMIN6, GGA1, GGA3, GGCT, GIGYF2, GIT2, GLO1, GLRX3, GLRX5, GMFB, GON7, GORASP2, GOT1, GPSM3, GRAP, GRB2, GRHPR, GRIPAP1, GSK3A, GSPT1, GSPT2,
GSTP1, GSTZ1, GTF2A1, GTF2E1, GTSE1, GUK1, GYG1, HABP2, HAUS6, HAUS7, HCLS1, HDAC7, HDDC2, HDGF, HEMGN, HEMK2, HGH1, HIKESHI, HINT1, HLA-DOA, HLA-DOB, HLA-DQA1, HLA-DQB2, HLA-DRB1, HMBS,
HMCES, HMGB1, HMGN1, HMGN2, HMMR, HPRT1, HRC, HSPA14, HSPA8, HYPK, IAH1, ICAM3, IFI30, IFT25, IFT27, IGHD, IGHM, IGLL5, IL16, ILKAP, IMPA1, IMPDH1, IMPDH2, INPP5B, IRAG2,
IRAK4, IRF8, ISCA2, IST1, ITGAL, ITGB2, ITPA, ITPKB, JCHAIN, JMJD7, JPT1, JTB, KBTBD8, KCMF1, KCNAB2, KCTD9, KDM4B, KHNYN, KIF11, KLC1, KLC4, KLHL18, KLK8, LAMTOR5, LAP3,
LARP1B, LCK, LDAH, LDHB, LEF1, LFNG, LIAS, LIMD2, LIPE, LPP, LRRC25, LRRC32, LRRC40, LRRC47, LRRC57, LSM14A, LSM3, LSM7, LSP1, LUC7L2, LUC7L3, LYPLA1, LYPLA2, LYRM9, LZIC,
MAGI3, MAP2K1, MAP2K2, MAP2K7, MAP4K1, MAPDA, MAPK6, MASP2, MCEE, MCFD2, MCTS1, MDM2, MEF2B, MEF2C, MEMO1, METAP1, METAP2, METTL21A, METTL26, METTL3, METTL5, METTL6, MICAL1, MIEN1, MIF,
MKRN1, MLST8, MOB2, MOCS2, MPI, MPP2, MS4A1, MSI2, MTHFD1, MTMR12, MTMR2, MTPN, MTRR, MYG1, MYH15, MYL12A, MYL3, MYL6, MYL6B, MZB1, NAA10, NAA20, NAA38, NACA, NAGK,
NALCN, NAP1L1, NAP1L4, NASP, NCAPH, NCF1B, NCF2, NCOA7, NDN, NDUFA2, NDUFA5, NDUFAB1, NECAP1, NECAP2, NEDD8-MDP1, NEIL1, NELL1, NFATC1, NFKBIB, NHLRC2, NIBAN3, NIPA1, NME1, NME2, NOAZFP,
NOPCHAP1, NPM1, NR2C2AP, NRBP1, NRF1, NT5C, NT5C3A, NTMT1, NUBP1, NUBP2, NUDCD2, NUDT1, NUDT4, NUDT5, NUDT8, NUDT9, NUTF2, ODF2L, OSTF1, OTUD1, OTUD6B, OTULIN, P2RX7, PA2G4, PAAF1,
PABIR1, PACSIN1, PAFAH1B2, PAG1, PAICS, PAIP2, PAK2, PAK3, PARK7, PAX5, PBDC1, PBK, PCBP1, PCBP2, PCBP3, PCBP4, PCDH10, PCMT1, PCNP, PDAP1, PDCD2L, PDCD5, PDCL, PDRG1, PDXP,
PEA15, PELI1, PELI3, PEX1, PEX19, PEX5, PFDN1, PFDN2, PFDN4, PFDN5, PFDN6, PFKM, PGAM1, PGGT1B, PGK1, PGLS, PGP, PGPEP1, PHAX, PIK3AP1, PIK3IP1, PIN1, PIN4, PITHD1, PLAGL2,
PLCG2, PLEKHO2, PLPBP, PNP, POLD4, POLR2F, POLR2I, POLR2M, POLR3B, POLR3G, POLR3K, POMP, POU2AF1, POU2F2, PPA1, PPAT, PPCDC, PPIA, PPID, PPIL3, PPM1A, PPM1B, PPM1G, PPM1K, PPP1R11,
PPP1R14B, PPP1R2, PPP1R3A, PPP1R8, PPP2CA, PPP2R1B, PPP3R1, PPP3R2, PPP6C, PPP6R1, PPP6R3, PRDX1, PRG4, PRKD2, PRKRA, PRKRIP1, PRMT3, PRMT7, PRUNE1, PSMA5, PSMB7, PSMC1, PSMC3, PSMC4, PSMC6,
PSMD10, PSMD4, PSMD7, PSMD8, PSMD9, PSMF1, PSMG3, PTER, PTGES3, PTMA, PTPN18, PTPN7, PTPRC, PTPRCAP, PTRHD1, PTTG1, PUDP, PYM1, QPRT, R3HCC1L, RAB30, RAB9A, RAB9B, RABGGTB, RAC1,
RAC2, RAD23A, RAD23B, RALGPS2, RANBP1, RANGRF, RAP1GDS1, RAPGEF6, RASA4, RASSF6, RBMY1B, RCSD1, REL, RELB, RGPD5, RGS14, RHOA, RHOH, RHOJ, RIDA, RIMOC1, RIPOR2, RNASEH2A, RNASEH2C, RNF126,
RNF181, RNF185, RNF187, RNF7, RP9, RPA2, RPA3, RPAIN, RPE, RPIA, RPL14, RPL8, RPLP1, RPLP2, RPP14, RPS12, RPS15, RPS28, RPS6KB1, RPSA, RTCA, RTCB, RTRAF, RUFY3, RUNDC1,
RUNX1T1, RWDD1, RWDD4, SAAL1, SAE1, SALL4, SAMSN1, SAR1B, SARS1, SCAND1, SCLY, SCNM1, SCRN1, SCRN2, SDE2, SECISBP2, SEMA4A, SENP8, SEPHS1, SEPHS2, SEPTIN4, SERPINB9, SET, SETD7, SGTA,
SGTB, SH2B2, SH3BGRL, SH3GLB1, SH3KBP1, SIRT1, SIT1, SKIC8, SKP1, SLAMF6, SLC15A1, SLC38A3, SLC6A11, SLC7A6OS, SMUG1, SNAP47, SNAPC2, SNRPA1, SNRPD1, SNX15, SNX29, SNX29P2, SOD1, SP100, SP4,
SPATA33, SPN, SRA1, SRI, SRM, SRSF11, SSNA1, SSU72, ST13, STAC, STAMBP, STAP1, STIP1, STK25, STMN4, STRAP, STX7, SUGT1, SUMO3, SWSAP1, SYAP1, SYNRG, SYPL1, SZRD1, SZT2,
TAB1, TACC3, TANK, TARBP2, TATDN3, TBC1D1, TBC1D4, TBC1D8B, TBCA, TBCE, TBCEL, TCAIM, TCEA1, TCF4, TCL1A, TCTN1, TDP2, TDRD7, TENT4B, TERF2IP, TFEB, THBS4, THTPA, THYN1, TIMM29,
TIPRL, TMA7, TMED8, TMEM259, TMEM267, TNIP1, TOMM6, TPD52, TPI1, TPK1, TPT1, TRAPPC9, TRIL, TRIM58, TRMO, TRMT112, TRMT13, TRNAU1AP, TRPC4, TRPM7, TSC22D3, TSC22D4, TSLIG1, TSR2, TTC1,
TTC33, TTLL12, TUBA1B, TUBA4A, TUBB, TUBB1, TUBB2A, TUBB3, TUBB4B, TXN2, TXNDC9, TXNL1, TYW3, UAP1L1, UBA2, UBA5, UBA52, UBAC1, UBALD2, UBAP1, UBE2B, UBE2D2, UBE2D4, UBE2E1, UBE2F,
UBE2H, UBE2I, UBE2J1, UBE2K, UBE2L3, UBE2N, UBE2NL, UBE2O, UBE2R2, UBE2V1, UBE2V2, UBE2Z, UBXN1, UCHL3, UFM1, UMPS, UNC119, UNC119B, UPF3B, UPRT, UQCRH, URI1, UROS, USP16, USP5,
VBP1, VPS37A, VPS4A, VTA1, VTN, WASF1, WDFY4, WDR24, WDR55, WDR77, WIPF1, WIPI2, XBP1, XPNPEP1, YBX1, YJU2B, YRDC, YWHAZ, ZC3H12A, ZC3H12D, ZC3H15, ZFP36, ZFP91, ZNF277, ZNF286B,
ZNF408, ZNF410, ZNF414, ZNF511, ZNRD2, ZPR1, ZRANB2
